Organism: Homo sapiens
Source: Harmonizome dataset GeneSigDB Published Gene Signatures
Set type: PubMedID
Association: gene-PubMedID associations by PubMedID of publication reporting gene signature
Measurement: association by data aggregation

Genes (12):
- ERBB2 (erb-b2 receptor tyrosine kinase 2)
- GRB7 (growth factor receptor bound protein 7)
- IKZF3 (IKAROS family zinc finger 3)
- MIEN1 (migration and invasion enhancer 1)
- NEUROD2 (neuronal differentiation 2)
- ORMDL3 (ORMDL sphingolipid biosynthesis regulator 3)
- PGAP3 (post-GPI attachment to proteins phospholipase 3)
- PNMT (phenylethanolamine N-methyltransferase)
- PPP1R1B (protein phosphatase 1 regulatory inhibitor subunit 1B)
- STARD3 (StAR related lipid transfer domain containing 3)
- TCAP (titin-cap)
- ZPBP2 (zona pellucida binding protein 2)

Gene list: 16266989-Table2
Study: PMID:16266989
Link: http://genesigdb.org/genesigdb/signaturedetail.jsp?signatureId=16266989-Table2
